phosphatidylinositol-3,4-bisphosphate binding
Caenorhabditis elegans, Gene Ontology annotations

Binding to phosphatidylinositol-3,4-bisphosphate, a derivative of phosphatidylinositol in which the inositol ring is phosphorylated at the 3' and 4' positions.

Identifier: GO:0043325
Parent terms: is a phosphatidylinositol bisphosphate binding
Aspect: molecular function
Evidence codes: IBA biological aspect of ancestor

Genes annotated directly (1):
- F55D12.2 (CRAL-TRIO domain-containing protein): enables, IBA
